GO term: rRNA acetylation involved in maturation of SSU-rRNA
Species: Mus musculus
Database: Gene Ontology annotations
Description: Any rRNA acetylation that is involved in maturation of SSU-rRNA.
Identifier: GO:1904812
Synonyms: rRNA acetylation involved in SSU-rRNA maturation
Parent terms: is a rRNA acetylation; part of maturation of SSU-rRNA
Aspect: biological process
Evidence codes: IBA biological aspect of ancestor; IEA electronic annotation

Genes annotated directly (1):
- Nat10 (N-acetyltransferase 10): involved in, IEA; IBA
